Transcription factor: ZBTB45 (zinc finger and BTB domain containing 45)
Species: Homo sapiens
Database: ChEA3 tissue library, liver
Content: genes co-expressed with the factor in samples of this tissue

Co-expressed genes (300):
SPNS1, C6orf47, PCBP1, PRPF31, CCNQ, NAA60, RAB3A, ZNF174, SLC68A1, NOL12, MICE, FADD, OVCA2, AC093724.2, RAB1B, TMEM102, RPL13AP25, AC073135.8, CICP6, MBLAC1, ZNF205, RIOX1, RNF26, CSPG4P10, ZBTB45P1,
GFER, GAPDHS, RP11-260N14.1, ZBTB45P2, FAM86EP, RP11-264F23.1, PTCHD3P1, WDR24, RAB40AL, KRT4, ATG101, TRIOBP, MRPS2, RP11-727A23.1, ZC3H10, ZNRF2P2, VPS11, RPL23AP53, TAS2R12P, STRIP1, LINC03124, SLX1B, ZFAT, MOCS3, MATN1,
RP11-763B22.3, AC092835.2, PFN1P6, RP11-96L14.7, PFN1P4, RP11-236F9.2, CHRNA5, RP11-307N16.6, FBP2, HMGN2P28, FKBP4, ALX3, FAM86C1P, CHFR, BRD3OS, PCBP2, RP11-83J16.3, RP11-309L24.4, RPL23AP34, RP11-576N17.3, FUT4, NUS1P2, RP11-425L10.1, FBXW10B, AC018804.6,
CYP27B1, TOMM40, NUP210P3, RPL13AP6, MIPEPP3, RPL23AP51, RP11-104G3.2, RPSAP41, RP11-407P15.1, SCGB1A1, LMAN1L, MYG1, RP11-1281K21.2, TMEM191B, RP11-574E24.3, RP11-402G3.3, C1QTNF9B, ENPP7P7, GPR79P, PFN1P3, BEND3P3, RPS21P4, SMURF2P1, RP11-475I24.9, RPL13P6,
AC025335.1, XXBAC-BPG181B23.6, HNRNPCP2, MRPS31P4, DEFB109D, WASHC2EP, RP11-369J21.13, RPS4XP16, RP11-330M2.4, THTPA, RP11-274B21.13, CSPG4P11, BMS1P3, OR2A1, H3-7, TMEM191C, RP3-454G6.2, RP11-27I1.4, AC213203.1, RP11-885B4.2, ST13P5, H3P4, DOC2B, CTD-2666L21.1, RP11-141C7.5,
C3orf80, RP11-23J9.6, AC010642.2, RP11-1223D19.1, RP11-403I13.9, OR5BK1P, AC018735.1, CLDN34, ENPP7P4, RP11-145E5.5, RPL13AP7, GCSHP3, CCDC179, PPP1R2P2, SIGLEC22P, RP11-123K3.4, SDHAP1, RP11-266K4.1, CTD-2207L17.1, ZSWIM9, CATSPERZ, FAM25A, RP4-614O4.11, LIAT1, AC108938.5,
RP11-343C2.9, REP15, BRI3BP, RP11-25H11.1, RPS6KB2, POLDIP2, ZBTB32, ABHD16A, ZFP92, CALCB, AC005779.2, IDI2, RPL23AP18, PCBP2P1, RP11-403I13.4, RP11-55J15.2, HSFY2, HCG22, RP11-343C2.7, RP11-303G3.6, RP11-435F17.3, ADAD2, IFITM4P, ALKBH6, RP11-106M3.2,
MYADML2, CTD-2547E10.6, PDZK1P1, ST3GAL1P1, SPINK7, MRPL35P3, SPDYE18, RP11-456N14.6, TRIM26BP, BP-2171C21.2, ZNF57, RP11-77K12.5, RP11-212P7.1, RP11-214K3.25, RP11-697N18.3, RP11-84A14.6, RPL23AP87, KRTAP5-2, EEF1D, AC027682.1, RP11-15B24.3, TSSK1B, CLCP1, HMGN2P27, API5P2,
BMS1P21, RP11-346J10.2, AC007228.8, RP11-508N22.9, AC007389.1, RP11-157L3.6, GPS2, AC243587.1, HMGN2P5, XX-FW81066F1.2, FAM91A3P, RP11-1221G12.2, CTD-2285G11.1, CLCA4, RP11-74C1.2, R3HDM2, RP11-723O4.3, CSNK2A3, TSTD3P, RP5-937E21.8, SPTLC1P1, MUC22, TEX12, FAM238A, RP11-382B18.5,
EEF1DP2, RP11-495P10.10, PAX8, ANKRD20A17P, CFAP99, RP11-342A23.1, DYNLRB2, ZFP41, RP11-69H7.2, PSPC1P1, RP11-686G8.1, RP11-128B16.5, ZNF705A, RP13-210D15.4, AC129778.2, SLC6A21P, RP11-741G21.1, ANKRD7, MANEAL, HMGB3P20, AL365273.1, RP11-248C1.3, AC000095.12, UBE2L2, GLUD1P6,
AC023908.1, IMPA1P1, LINC00674, RP11-553K23.2, PAX9, FAM86DP, YTHDF3, CTD-2313N18.7, WASHC2FP, HNRNPA1P7, CTC-250P20.2, FDPSP7, OR6M3P, ZNF883, MED28P7, ERICH6, CH17-478G19.2, CALML3, HMGN2P38, FAM25BP, RP11-894J14.5, RP11-795F19.5, ENPP7P1, AP002884.2, RP11-73B2.6,
BMS1P7, PSMB3P2, NKX6-2, RP11-58C22.1, RPL23AP57, RP11-262H14.11, MYLK4, PGBD4P3, RP11-10G12.2, CTC-312O10.2, BMS1P4, SVIL2P, AC009120.3, FXYD6-FXYD2, PFN1P8, ZNF705EP, RP3-465N24.5, AC004840.8, GJA9, GLUD1P3, RAET1G, FADS2B, RP11-211N8.3, RP5-1065J22.4, RP1-302G2.5
